Somatotropin (GH1)
Therapeutic Target Database, clinical trial target

Gene: GH1
Synonyms: Pituitary growth hormone; Growth hormone 1; Growth hormone; GH-N; GH
Class: Somatotropin/prolactin
Function: Plays an important role in growth control. Its major role in stimulating body growth is to stimulate the liver and other tissues to secrete IGF-1. It stimulates both the differentiation and proliferation of myoblasts. It also stimulates amino acid uptake and protein synthesis in muscle and other tissues.

Drugs by highest clinical status
Phase 3: HGH-CTP (agonist); Albutropin (modulator); VRS-317 (modulator)
Phase 2: Somatropin intranasal rhGH (modulator)
Phase 1: YPEG-Somatropin (modulator)
Discontinued in Phase 2: ARX-201 (modulator)
